Organism: Homo sapiens
Source: Harmonizome dataset Pathway Commons Protein-Protein Interactions
Set type: interacting protein
Association: protein-protein associations from low-throughput or high-throughput protein-protein interaction data
Measurement: association by data aggregation

Genes (8):
GLI1 SUMO1 GLI3 GLI2 PRKDC RNF180 UBC ELAVL1

Set: ZIC2
Zic family member 2. This gene encodes a member of the ZIC family of C2H2-type zinc finger proteins. This protein functions as a transcriptional repressor and may regulate tissue specific expression of dopamine receptor D1. Mutations in this gene cause holoprosencephaly type 5. Holoprosencephaly is the most common structural anomaly of the human brain. A polyhistidine tract polymorphism in this gene may be associated with increased risk of neural tube defects. This gene is closely linked to a gene encoding zinc finger protein of the cerebellum 5, a related family member on chromosome 13. [provided by RefSeq, Jul 2008] (NCBI Entrez Gene Database, 7546)
Link: http://www.ncbi.nlm.nih.gov/gene/7546
